# inositol hexakisphosphate binding (GO:0000822)

Organism: Mus musculus
Source: miEAA, GO Annotations indirect mature

microRNAs (15):
mmu-miR-340-5p mmu-miR-124-3p mmu-miR-298-5p mmu-miR-466l-5p mmu-miR-466k mmu-miR-24-3p mmu-miR-34b-5p mmu-miR-466d-5p mmu-miR-30e-5p mmu-miR-758-3p mmu-miR-466i-5p mmu-miR-223-3p mmu-miR-7b-5p mmu-miR-362-5p mmu-miR-425-5p
